# BLOOD UREA NITROGEN LEVELS

Organism: Homo sapiens
Source: Enrichr library GWAS Catalog 2025
Set type: genes mapped to variants associated with a trait
Resource: https://www.ebi.ac.uk/gwas

Genes (130):
ABO, ADAM28, ADGRV1, ADH1B, ADRA2C, AP5B1, AQP4, ARID5B, BCAR3, BCAS3, BCL2L14, BCL6, BICC1, BLACAT1, CASZ1, CCDC57, CDC42BPA, CDK12, CLDN14, COL4A2, CPS1, CUX2, CYP1A1, CYP24A1, CYP26A1,
DACH1, DCDC1, DDX1, DGKH, DLX4, DOCK9, EPS15, FAF1, FAIM2, FGF5, FTO, FXYD4, GIPR, GNAS, GON4L, GOSR2, GRHL1, GXYLT1, HCRTR2, HNF1A, HNF1B, HOXD8, IGF1R, ILDR1, INSR,
IZUMO1, KBTBD8, KLB, KLF5, KRR1, KYAT3, LARP4B, LRATD2, LRIG1, MAMSTR, MECOM, MICALL2, MPPED2, MSL2, MTX1, MTX2, MYL10, NCK1, NFAT5, NFATC1, NRG4, NRIP1, PAX8, PDE1A, PDILT,
PHC2, PHLDA1, PITPNC1, PLA2G4A, PLCD4, PLPPR3, PPM1D, PRDM8, PRICKLE1, PRKAG2, PRKAR2B, PRR15, PRSS23, PSCA, PTGER4, R3HDM2, RAD17, RAI14, RARB, RASGEF1A, RBKS, RBPMS, RERG, RGS14, RORA,
RSPO3, SACK1B, SH2B3, SH3YL1, SHROOM3, SLC14A2, SLC15A1, SLC35D1, SLC39A13, SORL1, SPI1, SPRYD4, SSBP3, STC1, TBXT, TCF21, TFAM, TFAP2B, TFAP2C, TFCP2L1, TFEB, TMEM171, TMEM174, UBASH3B, UNCX,
WDR72, ZBTB7C, ZNF704, ZRANB1, ZSCAN20
